metal cluster binding
Homo sapiens, Harmonizome dataset GO Molecular Function Annotations 2015

Interacting selectively and non-covalently with a cluster of atoms including both metal ions and nonmetal atoms, usually sulfur and oxygen. Examples include iron-sulfur clusters and nickel-iron-sulfur clusters. (Gene Ontology, GO_0051540)

Link: http://amigo.geneontology.org/amigo/term/GO:0051540
Set type: molecular function

Genes (63):
- FECH (ferrochelatase)
- XDH (xanthine dehydrogenase)
- GLRX3 (glutaredoxin 3)
- MUTYH (mutY DNA glycosylase)
- ERCC2 (ERCC excision repair 2, TFIIH core complex helicase subunit)
- RSAD2 (radical S-adenosyl methionine domain containing 2)
- RPS3 (ribosomal protein S3)
- CDK5RAP1 (CDK5RAP1 mitochondrial tRNA methylthiotransferase)
- REV3L (REV3 like, DNA directed polymerase zeta catalytic subunit)
- NDUFS1 (NADH:ubiquinone oxidoreductase core subunit S1)
- ELP3 (elongator acetyltransferase complex subunit 3)
- LIAS (lipoic acid synthetase)
- ACO1 (aconitase 1)
- ABCE1 (ATP binding cassette subfamily E member 1)
- NDUFV2 (NADH:ubiquinone oxidoreductase core subunit V2)
- NFS1 (NFS1 cysteine desulfurase)
- FXN (frataxin)
- ISCU (iron-sulfur cluster assembly enzyme)
- TYW1 (tRNA-yW synthesizing protein 1 homolog)
- NUBPL (NUBP iron-sulfur cluster assembly factor, mitochondrial)
- ISCA2 (iron-sulfur cluster assembly 2)
- POLA1 (DNA polymerase alpha 1, catalytic subunit)
- AIFM3 (AIF family member 3)
- CIAO3 (cytosolic iron-sulfur assembly component 3)
- GLRX2 (glutaredoxin 2)
- AOX1 (aldehyde oxidase 1)
- NUBP2 (NUBP iron-sulfur cluster assembly factor 2, cytosolic)
- CISD2 (CDGSH iron sulfur domain 2)
- FDX2 (ferredoxin 2)
- POLE (DNA polymerase epsilon, catalytic subunit)
- RTEL1 (regulator of telomere elongation helicase 1)
- DDX11 (DEAD/H-box helicase 11)
- NDUFV1 (NADH:ubiquinone oxidoreductase core subunit V1)
- MOCS1 (molybdenum cofactor synthesis 1)
- BRIP1 (BRCA1 interacting DNA helicase 1)
- ETFDH (electron transfer flavoprotein dehydrogenase)
- FDX1 (ferredoxin 1)
- TYW1B (tRNA-yW synthesizing protein 1 homolog B)
- ABAT (4-aminobutyrate aminotransferase)
- PRIM2 (DNA primase subunit 2)
- SDHB (succinate dehydrogenase complex iron sulfur subunit B)
- ISCA1 (iron-sulfur cluster assembly 1)
- UQCRFS1 (ubiquinol-cytochrome c reductase, Rieske iron-sulfur polypeptide 1)
- NDUFS2 (NADH:ubiquinone oxidoreductase core subunit S2)
- EXO5 (exonuclease 5)
- NDUFS8 (NADH:ubiquinone oxidoreductase core subunit S8)
- CIAPIN1 (cytokine induced apoptosis inhibitor 1)
- GLRX5 (glutaredoxin 5)
- NDUFS7 (NADH:ubiquinone oxidoreductase core subunit S7)
- NTHL1 (nth like DNA glycosylase 1)
- CISD1 (CDGSH iron sulfur domain 1)
- POLD1 (DNA polymerase delta 1, catalytic subunit)
- CISD3 (CDGSH iron sulfur domain 3)
- ACO2 (aconitase 2)
- RFESD (Rieske Fe-S domain containing)
- DNA2 (DNA replication helicase/nuclease 2)
- CDKAL1 (CDKAL1 threonylcarbamoyladenosine tRNA methylthiotransferase)
- IREB2 (iron responsive element binding protein 2)
- DPYD (dihydropyrimidine dehydrogenase)
- NFU1 (NFU1 iron-sulfur cluster scaffold)
- PPAT (phosphoribosyl pyrophosphate amidotransferase)
- NUBP1 (NUBP iron-sulfur cluster assembly factor 1, cytosolic)
- RSAD1 (radical S-adenosyl methionine domain containing 1)
